# AKAP1

Organism: Homo sapiens
Source: miEAA, NPInter mature

microRNAs (45):
- hsa-miR-1202
- hsa-miR-1207-3p
- hsa-miR-1228-3p
- hsa-miR-1248
- hsa-miR-2115-3p
- hsa-miR-302a-3p
- hsa-miR-302b-3p
- hsa-miR-302c-3p
- hsa-miR-302d-3p
- hsa-miR-302e
- hsa-miR-3156-5p
- hsa-miR-3179
- hsa-miR-329-3p
- hsa-miR-362-3p
- hsa-miR-372-3p
- hsa-miR-373-3p
- hsa-miR-4254
- hsa-miR-4264
- hsa-miR-4303
- hsa-miR-489-3p
- hsa-miR-497-3p
- hsa-miR-498-5p
- hsa-miR-512-3p
- hsa-miR-520a-3p
- hsa-miR-520b-3p
- hsa-miR-520c-3p
- hsa-miR-520d-3p
- hsa-miR-520e-3p
- hsa-miR-526b-3p
- hsa-miR-548d-3p
- hsa-miR-573
- hsa-miR-620
- hsa-miR-625-3p
- hsa-miR-626
- hsa-miR-628-3p
- hsa-miR-629-3p
- hsa-miR-637
- hsa-miR-647
- hsa-miR-649
- hsa-miR-744-3p
- hsa-miR-764
- hsa-miR-767-3p
- hsa-miR-877-3p
- hsa-miR-924
- hsa-miR-93-3p
